Transcription factor: ADNP (activity dependent neuroprotector homeobox)
Species: Homo sapiens
Database: ChEA3 tissue library, breast
Content: genes co-expressed with the factor in samples of this tissue

Co-expressed genes (300):
VAPB, FMR1, IREB2, TAF4, DIDO1, RPRD2, STRBP, ARFGEF2, GTF2I, STAU1, USP7, TANC2, FBXL17, HELZ, ATP9A, SIN3A, DCAF7, CLTC, HACD3, MED13, STX16, JADE3, DDX42, LRRC37A16P, RAB22A,
KBTBD7, EPCAM, GNAS, PUM2, PURB, CCDC47, RBAK, GPATCH2, DYNLL2, AP1G1, WASL, TFAP2C, CACNG4, DAAM1, GID8, GSK3B, ZBTB26, MTMR4, YTHDF1, PAPOLA, EFR3B, MBTD1, SLC9A2, BPTF, GTF2IP4,
KDM3B, TOP2B, INTS2, ZMYND11, SMG7, RAB3D, ANKIB1, TDRKH, DDI2, USP32, KDM5B, ZNF217, PDIK1L, LSM14B, ZNF507, RCC2, PSMD12, SPOPL, OCLN, MRTFB, RABGAP1, SEPHS2, ACVR2B, PRKAR1A, ZNF12,
LARP4B, TLK2, SUCO, DICER1, TRRAP, FOXA1, ZNF652, SNRNP200, PTBP3, HTATSF1, ALDH5A1, SP1, TOP1, SCAF8, RAB15, ERMP1, DLG3, NCOA3, UBE4A, PPP1R3D, ARFGEF3, SEC16A, ATXN7L3B, NELFCD, FAM199X,
DDX6, NSD1, CUX1, ZNF138, CDC50B, MCCC2, GNA13, FAM217B, LPCAT1, HEATR6, LRRC1, MAP4K3, FBP1, ARID2, CYB561, LMTK2, NAPEPLD, HOOK1, BCAS3, ZFP62, PDIA3P1, APPBP2, GTF3C4, DOP1B, GSE1,
RBM12B, TAF1, ZFP3, PCBP2, NHLRC2, HMGN1, PIK3R3, SS18L1, POF1B, CDH1, RNF114, NRCAM, KRT18, MYO9A, KLHDC10, LMBRD2, PRR14L, ZBTB10, SPATA2, HMGCLL1, TOX4, DHX40, MIA2, NOL11, STAM2,
PCMTD2, C17orf58, PPP2R5E, CERS2, LARP1, SMARCD2, WWP1, ZNF75D, ZNF664, GPD1L, SHTN1, DMXL2, GOLPH3L, SAMD12, CBX5, MSX2, SENP2, LCOR, GRB2, TIAL1, ATP8B1, ESRP1, PKP4, CNNM4, NF1,
VEZF1, GPR160, MAL2, MYEF2, BROX, PPM1N, NBN, YLPM1, CBLL1, RP11-269G24.7, RALGAPA1, DYRK2, SLC38A1, STXBP4, CPNE3, DSCAM, SIX4, PHC3, LMO3, SERINC5, ASB7, LATS1, TMED8, SMG8, HMGN1P14,
POGZ, ZC3H11A, MYO5C, DERL1, XPO1, SLC7A2, CABLES2, ZBTB33, ATAD2B, ANKRD18EP, ZBTB41, USP34, ATG2B, CHD6, POU2F1, GOLGA1, UBR3, GTF2IP23, CCDC6, HUWE1, CDYL2, CHD8, RP11-458F8.1, ADAR, OTUD6B,
GAPVD1, SOS1, SYNJ2BP, ZNF512B, GNPTAB, COIL, ACBD5, UPK2, HIPK1, CNOT1, EMX2, HECTD1, LRRC37A, SYTL2, MON1B, LIN7A, MSI2, OSBPL2, ZDHHC23, LOC401913, CHD4, PCDHA11, HNRNPU, RPS6KB1, RPS9P1,
KRT8, FTSJ3, DPY19L4, TAOK1, SCUBE1, AQR, TOB1, RPS3AP46, DLX3, RAB6C, MON2, CUL3, CNOT11, ZMYM2, SNX27, CAND1, SPIN1, CBX1, RP11-146B14.1, TRIM37, ZCCHC14, EMP2, RP11-43P5.1, RP11-382A20.3, GPD2,
LMBR1, PMS2, SLX4IP, ARFGEF1, BCL9, CSTF1, BCDIN3D, DNAJC13, ERBB3, ZNF680, PROSER1, SMG1, CDC42SE1, ZSWIM5, FAM174B, FAM76A, ZNF572, ISOC1, GLCCI1, GATA3, TMED10, PRRT3, EEIG2, RINT1, PIK3CB
